sulfapyridine
Homo sapiens, DSigDB

Evidence: PubChem bioassay activity

Targets (1):
- EHMT2 (euchromatic histone lysine methyltransferase 2): Potency 25.1189 uM
